GO term: protein tyrosine phosphatase activator activity
Species: Homo sapiens
Database: Gene Ontology annotations
Description: Binds to and increases the activity of a phosphotyrosine phosphatase, an enzyme which catalyzes of the removal of a phosphate group from a tyrosyl phenolic group of a protein.
Identifier: GO:0008160
Parent terms: is a protein phosphatase activator activity
Aspect: molecular function
Evidence codes: IBA biological aspect of ancestor; IDA direct assay; IEA electronic annotation; IMP mutant phenotype; TAS traceable author statement

Genes annotated directly (5):
- CD33 (CD33 molecule): enables, IMP (has input PTPN6; part of Fc-gamma receptor signaling pathway) PMID:10556798
- IGFBP3 (insulin like growth factor binding protein 3): enables, IDA PMID:11940579
- PTPA (protein phosphatase 2 phosphatase activator): enables, IDA PMID:16916641; TAS PMID:8195217; IBA
- SLC39A10 (solute carrier family 39 member 10): enables, IEA
- VCAN (versican): enables, IDA (has input PTPRF) PMID:21976490
